PMC5105987 F12
Homo sapiens, Enrichr library PFOCR Pathways 2023

Study: PMC5105987
Set type: genes read from a pathway figure of a published paper
Resource: https://pfocr.wikipathways.org/

Genes (9):
- ERC2 (ELKS/RAB6-interacting/CAST family member 2)
- SLC6A3 (solute carrier family 6 member 3)
- CEP78 (centrosomal protein 78)
- CAMK2A (calcium/calmodulin dependent protein kinase II alpha)
- RIMS1 (regulating synaptic membrane exocytosis 1)
- ADRM1 (ADRM1 26S proteasome ubiquitin receptor)
- CDX1 (caudal type homeobox 1)
- PDGFRB (platelet derived growth factor receptor beta)
- TCOF1 (treacle ribosome biogenesis factor 1)
